Organism: Drosophila melanogaster
Source: Gene Ontology annotations
Aspect: molecular function
Evidence codes: IBA biological aspect of ancestor; IDA direct assay; ISS sequence or structural similarity; NAS non-traceable author statement

Genes annotated directly (3):
- GluRIIA: enables, IDA PMID:1681587; IDA PMID:8426654; IBA
- mGluR: enables, ISS PMID:10908591
- GluRIIC: enables, NAS PMID:11463917; IBA

Genes annotated directly: enables, IBA (16):
clumsy GluRIA GluRIB GluRIIB GluRIID GluRIIE Grik Ir21a Ir25a Ir64a Ir75d Ir76b Ir8a Ir93a KaiR1D Nmdar2

Shown not to apply (1):
- mtt (mangetout): enables, IDA PMID:14660580

Further genes annotated to more specific terms (4):
- boss (bride of sevenless)
- CG11155 (uncharacterized protein)
- Ekar
- Nmdar1

GO term: glutamate receptor activity
Combining with glutamate and transmitting the signal from one side of the membrane to the other to initiate a change in cell activity.
Identifier: GO:0008066
Parent terms: is a transmembrane signaling receptor activity
Child terms with annotated genes: glutamate-gated receptor activity (13); G protein-coupled glutamate receptor activity (2)
